Sertoli cell-only syndrome
Rattus norvegicus, Alliance of Genome Resources disease annotations

A male infertility disease characterized by male sterility, has material basis in azospermia without abnormal sexual development.

Identifier: DOID:0050457
Synonyms: Del Castillo syndrome; germinal cell aplasia
Parent terms: is a male infertility; is a syndrome
Evidence codes: IEA electronic annotation

Associated genes (7):
- Ddx3 (DEAD-box helicase 3): implicated via orthology, IEA based on bel (Dme)
- Ddx3x (DEAD-box helicase 3, X-linked): implicated via orthology, IEA based on bel (Dme)
- Ddx3y (DEAD box helicase 3, Y-linked): implicated via orthology, IEA based on bel (Dme)
- Dmc1 (DNA meiotic recombinase 1): implicated via orthology, IEA based on Dmc1 (Mmu)
- Hnrnpl (heterogeneous nuclear ribonucleoprotein L): marker via orthology, IEA based on HNRNPL (Hsa)
- Mast4 (microtubule associated serine/threonine kinase family member 4): implicated via orthology, IEA based on Mast4 (Mmu)
- Nupr1 (nuclear protein 1, transcriptional regulator): implicated via orthology, IEA based on Nupr1 (Mmu)
